# organelle inner membrane

Organism: Sus scrofa
Source: Gene Ontology annotations
Aspect: cellular component
Further genes annotated only to more specific terms: 433
Evidence codes: IEA electronic annotation

The inner, i.e. lumen-facing, lipid bilayer of an organelle envelope; usually highly selective to most ions and metabolites.

Genes annotated directly (1):
- NEU4 (neuraminidase 4): located in, IEA

Identifier: GO:0019866
Parent terms: is a organelle membrane; part of organelle envelope
Child terms with annotated genes: nuclear inner membrane (33); mitochondrial inner membrane (401)
